Organism: Homo sapiens
Source: Enrichr library Rare Diseases AutoRIF Gene Lists
Set type: genes associated with a disease
Resource: https://amp.pharm.mssm.edu/geneshot/

Genes (180):
PDF OSBP2 PRDX6 ORM2 GSTM1 CALR SLC7A5 CDKN1A ABO RAC1 KRAS CYP2E1 LPO ROPN1 THRB UGT1A10 IDS CCR3 MFGE8 POMC TAT KIT OSBP SRI TMC5
VEGFC PGF CYP7A1 IGFBP1 MYD88 WNT5A CYP1A2 HBD MAL CD163 IGFBP3 CD40 RTCA CRP SMAD4 MARCKS RB1 PLA2G4A HEBP1 FOXP3 ABCA1 EPS8 PDCD4 MTOR UGT2B11
MUC13 EPHA3 MUC5AC TGFBI IDH1 XIAP SOD1 NOS3 CASP8 TG ITCH TLR4 CDKN2A MLN EGF C2 POR AFP DEK CCN2 CD68 IDH2 IL10 MAK MMP2
PTGS2 MIF HP ANG BTD TPM3 JAK3 CIC GPT CDK4 WNT7B PCNA ABCB11 BAX CD4 WNT3 FRY CPS1 EHF S100P BID COIL TP53 ASL CGN
GAL TLR2 ROPN1L TIMP2 TNF STRAP ABCC2 CA2 BAD IL16 CHST4 C5 SOD2 LGALS1 MTHFR BRAF PRKAR2B CASP3 ITIH1 F2 CD44 PDRG1 MDM2 CEACAM5 CYP27A1
GSTT1 GADD45A SELL GRN HMOX1 FXYD3 IDE CYP1A1 EPCAM STH HIRA IL6 RECK STAR MICA ANXA1 SOCS5 FES PDGFRA DAO THRA PEAK1 GAN TARS1 SKI
APC KIF18A MARS1 EXT1 WNT3A CYS1 F3 VSX2 C3 HGD PRKAR1A NFE2L2 ERF PDGFA F12 MMP9 RAN F5 MUSK PIP MUC1 FST SMAD1 PTEN GPRC5A
CYP2A6 POLE SLC10A1 TRADD MTA1

Gene set: Opisthorchiasis
